GO term: phosphatidylglycerol acyl-chain remodeling
Species: Bos taurus
Database: Gene Ontology annotations
Description: Remodeling the acyl chains of phosphatidylglycerol, through sequential deacylation and re-acylation reactions, to generate phosphatidylglycerol containing different types of fatty acid acyl chains.
Identifier: GO:0036148
Synonyms: phosphatidylglycerol acyl-chain remodelling
Parent terms: is a phosphatidylglycerol metabolic process
Aspect: biological process
Evidence codes: IEA electronic annotation

Genes annotated directly (1):
- PLA2G2F (phospholipase A2 group IIF): involved in, IEA
